Organism: Homo sapiens
Source: Harmonizome dataset DisGeNET Gene-Disease Associations
Set type: disease
Association: gene-disease associations curated from genetic association studies
Measurement: genetic association by data aggregation from genome-wide association and other genetic association studies

Genes (10):
- SCN9A (sodium voltage-gated channel alpha subunit 9)
- ARL6IP1 (ARL6 interacting reticulophagy regulator 1)
- CCN6 (cellular communication network factor 6)
- KIF1A (kinesin family member 1A)
- COLQ (collagen like tail subunit of asymmetric acetylcholinesterase)
- HPGD (15-hydroxyprostaglandin dehydrogenase)
- WNK1 (WNK lysine deficient protein kinase 1)
- RETREG1 (reticulophagy regulator 1)
- COL9A1 (collagen type IX alpha 1 chain)
- LAMB2 (laminin subunit beta 2)

Gene list: Abnormality Of The Knee
Link: https://www.disgenet.org/browser/0/1/0/C4025676
